# phosphatidylglycerol biosynthetic process

Organism: Mus musculus
Source: Gene Ontology annotations
Aspect: biological process
Evidence codes: IEA electronic annotation; ISO sequence orthology; ISS sequence or structural similarity

The chemical reactions and pathways resulting in the formation of phosphatidylglycerols, any of a class of phospholipids in which the phosphatidyl group is esterified to the hydroxyl group of glycerol.

Genes annotated directly (3):
- Ptpmt1 (protein tyrosine phosphatase, mitochondrial 1): involved in, IEA
- Pgs1 (phosphatidylglycerophosphate synthase 1): involved in, ISS; IEA
- Gpam (glycerol-3-phosphate acyltransferase, mitochondrial): involved in, ISS; IEA; ISO

Further genes annotated to more specific terms (3):
- Crls1 (cardiolipin synthase 1)
- Spata18 (spermatogenesis associated 18)
- Tamm41 (TAM41 mitochondrial translocator assembly and maintenance homolog)

Identifier: GO:0006655
Synonyms: phosphatidylglycerol anabolism; phosphatidylglycerol biosynthesis; phosphatidylglycerol formation; phosphatidylglycerol synthesis
Parent terms: is a phosphatidylglycerol metabolic process; is a glycerophospholipid biosynthetic process
Child terms with annotated genes: cardiolipin biosynthetic process (5)
